# polyspecific organic cation:proton antiporter activity

Organism: Canis lupus familiaris
Source: Gene Ontology annotations
Aspect: molecular function
Evidence codes: IEA electronic annotation

Enables the transfer of various organic cations in exchange for a proton, according to the reaction: H+(out) + organic cation(in) = H+(in) + organic cation(out). The transported substrates are usually toxic molecules, drugs and xenobiotics.

Genes annotated directly (2):
- SLC47A1 (solute carrier family 47 member 1): enables, IEA
- SLC47A2 (solute carrier family 47 member 2): enables, IEA

Identifier: GO:0140968
Parent terms: is a proton transmembrane transporter activity; is a antiporter activity
